# visceral heterotaxy 11

Organism: Rattus norvegicus
Source: Rat Genome Database disease ontology annotations
Evidence codes: ISO sequence orthology

A visceral heterotaxy that is characterized by a failure to generate normal left-right visceral asymmetry during embryogenesis, which can result in heterotaxy syndrome or situs inversus totalis and that has material basis in homozygous or compound heterozygous mutation in the CFAP45 gene on chromosome 1q23.

Genes annotated directly (1):
- Cfap45 (cilia and flagella associated protein 45): ISO from OMIM; ISO from ClinVar PMID:25741868

Identifier: DOID:0051025
Synonyms: autosomal visceral heterotaxy 11 with male infertility; HTX11; Visceral Heterotaxy 11, Autosomal
Parent terms: is a autosomal recessive disease; is a male infertility; is a Visceroatrial Heterotaxy, Autosomal Recessive
